microRNA set: UCUCCAG
Species: Gallus gallus
Database: miEAA, miRBase Seed family mature

microRNAs (1):
gga-miR-7439-3p
